Organism: Danio rerio
Source: Gene Ontology annotations
Aspect: molecular function
Evidence codes: IBA biological aspect of ancestor; IEA electronic annotation

Genes annotated directly (2):
- sulf2b (sulfatase 2b): enables, IEA
- sulf2a (sulfatase 2a): enables, IEA

Genes annotated directly: enables, IEA; IBA (5):
- arsb (arylsulfatase B)
- arsia (arylsulfatase family, member Ia)
- arsib (arylsulfatase family, member Ib)
- arsj (arylsulfatase family, member J)
- si:dkey-174i8.1 (si:dkey-174i8.1)

Further genes annotated to more specific terms (7):
arsa, arsg, arsh, arsk, galns, gnsb, sts

GO term: sulfuric ester hydrolase activity
Catalysis of the reaction: RSO-R' + H2O = RSOOH + R'H. This reaction is the hydrolysis of a sulfuric ester bond, an ester formed from sulfuric acid, O=SO(OH)2.
Identifier: GO:0008484
Synonyms: sulfatase activity; sulphuric ester hydrolase activity
Parent terms: is a hydrolase activity, acting on ester bonds
Child terms with annotated genes: arylsulfatase activity (7); cerebroside-sulfatase activity (1); steryl-sulfatase activity (1); N-acetylglucosamine-6-sulfatase activity (3); glucuronate-2-sulfatase activity (1); N-sulfoglucosamine-3-sulfatase activity (1); N-acetylgalactosamine-6-sulfatase activity (1)
